SSX2
Homo sapiens, Harmonizome dataset Pathway Commons Protein-Protein Interactions

synovial sarcoma, X breakpoint 2. The product of this gene belongs to the family of highly homologous synovial sarcoma X (SSX) breakpoint proteins. These proteins may function as transcriptional repressors. They are also capable of eliciting spontaneous humoral and cellular immune responses in cancer patients, and are potentially useful targets in cancer vaccine-based immunotherapy. This gene, and also the SSX1 and SSX4 family members, have been involved in t(X;18)(p11.2;q11.2) translocations that are characteristically found in all synovial sarcomas. This translocation results in the fusion of the synovial sarcoma translocation gene on chromosome 18 to one of the SSX genes on chromosome X. The encoded hybrid proteins are likely responsible for transforming activity. Alternative splicing of this gene results in multiple transcript variants. This gene also has an identical duplicate, GeneID: 727837, located about 45 kb downstream in the opposite orientation on chromosome X. [provided by RefSeq, Jul 2013] (NCBI Entrez Gene Database, 6757)

Link: http://www.ncbi.nlm.nih.gov/gene/6757
Set type: interacting protein
Association: protein-protein associations from low-throughput or high-throughput protein-protein interaction data
Measurement: association by data aggregation

Genes (12):
TLE1 RAB3IP EZH2 SSX2IP SMARCA2 HDAC2 SUZ12 EED HDAC1 SMARCA5 RNF2 ATF2
